IHH-4
Homo sapiens, Enrichr library DepMap CRISPR GeneDependency CellLines 2023

Set type: genes whose CRISPR knockout reduces the fitness of a cancer cell line
Resource: https://depmap.org/

Genes (627):
AARS2, ABCB10, ACACA, ACD, ACSL3, ACSL4, ACTR5, ADAT2, ADRM1, ADSS2, AHCYL1, AIFM1, AKR7A3, ANKRD11, ANKRD17, ANKRD49, AP3B1, AP3S1, AQP12B, AQP7, ARF1, ARF6, ARHGAP1, ARHGEF5, ARL8B,
ATAD5, ATG9A, ATIC, ATMIN, ATP5MC1, ATP5MC2, ATP5ME, ATP5MG, ATP5PF, ATXN10, ATXN7L3, AURKAIP1, B3GAT3, BAP1, BARD1, BCAP31, BCAR1, BCAR3, BCS1L, BECN1, BLTP2, BMPR1A, BOD1L1, BORCS8, BRAF,
BRAP, BRAT1, BRCA2, BRD1, BRI3, BRK1, C16orf86, C18ORF21, C1D, C1orf74, C1QBP, C9orf78, CAD, CADM4, CARS2, CCDC74B, CCNT1, CDIN1, CDS2, CENPO, CENPP, CEP55, CEPT1, CHCHD3, CHMP1A,
CHTF8, CHTOP, CIP2A, CIT, CLK2, CLUH, CMC1, CMIP, CNN2, COA3, COA5, COA6, COA7, COASY, COG4, COG5, COG6, COP1, COQ2, COQ5, COX10, COX11, COX15, COX18, COX19,
COX4I1, COX5B, COX6C, COXFA4, CRYGD, CSDE1, CTBP2, CTC1, CTRB2, CUL2, CXCL2, CXXC1, CYB5B, CYC1, CYP21A2, CYP2A13, DARS2, DAXX, DCAF15, DCPS, DCTN1, DDA1, DDX19A, DDX28, DET1,
DHODH, DHX29, DHX30, DICER1, DIDO1, DIS3L2, DLGAP5, DLST, DNAJA1, DNAJB6, DNAJC13, DNAJC2, DNLZ, DOLK, DPPA2, DPY19L2, DPY30, DROSHA, DSTN, E2F3, EARS2, ECHS1, EDC4, EED, EFR3A,
EGLN1, EHMT2, EIF4E2, EIF5AL1, ELF2, ELOF1, EMC1, EMC2, EMC4, EMC6, ENO1, EP300, ERAL1, ERCC4, EXOC8, FAF2, FANCA, FANCI, FARS2, FBLIM1, FERMT2, FGFR1OP2, FH, FKBP1A, FOSL1,
FOXO3, FPGS, GADD45GIP1, GANAB, GART, GATAD2A, GATB, GATC, GET1, GET4, GFM1, GFM2, GLMN, GLRX3, GLRX5, GLTP, GMNN, GNA13, GOLGA8M, GPATCH1, GPI, GPR137, H2AC7, H2BC14, H2BC3,
H3-3B, H3-4, H3C4, H4C5, HAPSTR1, HARS2, HAX1, HBS1L, HCCS, HEATR3, HEMK2, HERC2, HIKESHI, HMGN1, HNRNPA1, HNRNPA2B1, HNRNPA3, HNRNPD, HOXD13, HSD17B10, HSD17B12, HSF1, HSP90AB1, HSPA14, HSPA6,
HUS1, IDH3A, IGF2BP2, IGLON5, IMPDH2, INTS13, IPO5, IREB2, ITGAV, ITGB5, ITPK1, JUNB, KAT14, KAT7, KATNB1, KDM8, KGD4, KIAA1143, KIAA1328, KIF18B, KIF2C, KLF7, KLHDC8A, KMT2D, KRT31,
KRT33A, KRTAP10-9, KRTAP4-3, KRTAP5-1, KXD1, LAMTOR4, LARS2, LCMT1, LDLR, LGALS9, LIAS, LIG1, LIG3, LIMD2, LRRC15, LRRC37A2, LSM12, MAP2K1, MAPKAP1, MARCHF6, MARCHF9, MBTPS2, MCMBP, MDM2, MDM4,
MEAF6, MECR, MED7, MEMO1, METTL15, METTL17, MGAT1, MICOS10, MIMS1, MIOS, MLX, MMGT1, MPZL1, MRE11, MRPL11, MRPL12, MRPL13, MRPL14, MRPL15, MRPL16, MRPL17, MRPL18, MRPL19, MRPL2, MRPL20,
MRPL22, MRPL23, MRPL24, MRPL28, MRPL3, MRPL46, MRPL47, MRPL50, MRPL51, MRPL54, MRPL58, MRPS15, MRPS17, MRPS18B, MRPS18C, MRPS2, MRPS25, MRPS26, MRPS28, MRPS30, MRPS31, MRPS35, MRPS6, MRPS7, MRPS9,
MT2A, MTCH2, MTERF3, MTFMT, MTG1, MTHFD1, MTHFD2, MTMR9, MUC20, MXRA7, MYO10, MZT2A, NAA30, NAA35, NACA2, NAF1, NARS2, NASP, NBPF3, NCKAP1, NCOA4, NDE1, NDUFA2, NDUFA8, NDUFB2,
NDUFB4, NDUFS2, NEMF, NFE2L3, NGRN, NME6, NOSIP, NR2C2AP, NSMCE2, NSUN4, NUDCD1, NUTM2A, OLFML3, OR1D5, OR1E2, OR2T2, OR2T27, OR7G3, ORC3, OST4, OTUB1, OXSM, PABIR1, PAGR1, PAK2,
PALB2, PARL, PARN, PARS2, PAXIP1, PCNX3, PDCD6, PDCD6IP, PDCL, PDCL3, PDHB, PDSS2, PEDS1, PEF1, PET117, PFAS, PFDN4, PGM3, PGP, PHF12, PHF23, PIGH, PIK3R4, PITRM1, PLEKHM1,
PNISR, PNKP, POGZ, POLG, POLG2, POLR1G, POLR2M, POM121, POT1, PPA2, PPM1D, PPP1CC, PPP2R2A, PPP6C, PRAMEF18, PRCC, PRDM10, PRDX2, PRKRIP1, PRORP, PRR30, PRRC2A, PRUNE1, PSMD10, PSME2,
PSMG1, PTBP1, PTCD1, PTDSS1, PTK2, PTMS, PTP4A1, PTTG1, PUS1, PXN, PYM1, PYURF, QRICH1, QRSL1, RAB10, RAB6A, RABIF, RAC3, RAD51B, RAPGEF1, RARS2, RB1CC1, RBBP7, RBIS, RBM5,
RELA, REV1, RFC1, RGP1, RHOA, RICTOR, RNASEH2A, RNASEH2C, RNF11, RNF168, RNF181, RNF40, RPIA, RPL41, RPRD1B, RPUSD4, RRAGA, RRAGC, RTN3, RTRAF, SCO1, SCO2, SDHA, SDHAF1, SDHAF2,
SDHB, SELENOI, SEPHS2, SETD5, SETDB1, SFR1, SGO2, SHMT2, SIGLEC11, SINHCAF, SLC20A1, SLC25A1, SLC25A26, SLC25A38, SLC25A5, SLC30A9, SLC31A1, SLC35A2, SLC38A2, SLC39A10, SLC3A2, SLC4A7, SLC7A1, SLC7A5, SLX9,
SMARCA2, SMARCC1, SMG8, SMS, SNRNP48, SNX14, SOCS3, SOCS5, SPG21, SPNS1, SPRING1, SREBF1, SREK1, SRSF5, SSBP1, SSR2, STAG2, STEEP1, STK11, STN1, STT3A, SUCLA2, SUZ12, SYNCRIP, TACC3,
TADA2A, TADA2B, TADA3, TAF13, TAF1D, TAFAZZIN, TBC1D5, TEDC2, TEN1, TFAP4, TFB1M, TFPT, THAP5, THOC6, THRAP3, TIAL1, TIMM17A, TIMM8A, TIPARP, TIPRL, TKT, TLCD1, TLN1, TMEM41B, TMEM44,
TMSB10, TOMM70, TOR2A, TRIM61, TRMT10C, TRMT6, TRMT61A, TRNAU1AP, TRUB2, TSC2, TSC22D2, TSEN34, TSFM, TSLIG3B, TUBE1, TUT7, TWNK, TXN2, TYRO3, UBAP2L, UBE2G2, UBE2J2, UBE2O, UBE2S, UBE3D,
UBIAD1, UCHL5, UGP2, ULBP2, UMPS, UNC45A, UNC50, UQCC1, UQCC3, UQCR10, UQCR11, UQCRB, UQCRQ, UTP14A, VAPA, VCL, VEZT, VKORC1L1, VMA21, VOPP1, VPS13A, VPS16, VPS26A, VPS29, VPS52,
VPS54, VTA1, VTI1B, WAC, WARS2, WDR48, WDR59, WDR73, WDR89, WWTR1, XRCC1, XRCC2, XRCC4, YEATS2, YME1L1, YPEL1, ZBTB12, ZFAND5, ZFC3H1, ZFR, ZIC2, ZNF143, ZNF587, ZNF593, ZNF638,
ZNHIT1, ZRANB2
